Organism: Homo sapiens
Source: miEAA, NPInter mature

microRNAs (16):
hsa-miR-362-5p, hsa-miR-212-5p, hsa-miR-668-3p, hsa-miR-125a-3p, hsa-miR-500b-5p, hsa-miR-224-5p, hsa-miR-532-3p, hsa-miR-539-3p, hsa-miR-340-5p, hsa-miR-106a-3p, hsa-miR-4319, hsa-miR-28-3p, hsa-miR-125b-5p, hsa-miR-485-3p, hsa-miR-708-3p, hsa-miR-330-3p

microRNA set: RP5-1057J7.6
